epidermal growth factor/neuregulin signaling pathway
Rattus norvegicus, Rat Genome Database Pathway Ontology annotations

Members of the EGF/neuregulin superfamily are important regulators of tissue development and repair. A characteristic feature is the presence of the EGF module, a 36-40 amino acid sequence with a disulfide-bonded three-loop structure necessary for receptor binding.

Identifier: PW:0000170
Parent terms: is a growth factor signaling pathway
Child terms with annotated genes: altered epidermal growth factor/neuregulin signaling pathway (4)
Evidence codes: IDA direct assay; IEA electronic annotation; IEP expression pattern; IMP mutant phenotype; ISO sequence orthology

Genes annotated directly (31):
- Adam10 (ADAM metallopeptidase domain 10): ISO PMID:15688065
- Adam12 (ADAM metallopeptidase domain 12): ISO PMID:15688065
- Adam17 (ADAM metallopeptidase domain 17): ISO PMID:15688065
- Adam19 (ADAM metallopeptidase domain 19): ISO PMID:15688065
- Adam9 (ADAM metallopeptidase domain 9): ISO PMID:15688065
- Areg (amphiregulin): IDA PMID:15509566; IEA from KEGG; ISO from PID; 1 more
- Btc (betacellulin): IDA PMID:11564606; IEA from KEGG; ISO from PID; 1 more
- Cbl (Cbl proto-oncogene): IEA from KEGG; ISO PMID:16829981
- Egf (epidermal growth factor): IDA PMID:2260661; IEA from KEGG; ISO from PID; 1 more
- Egfr (epidermal growth factor receptor): IMP PMID:15486316; IMP PMID:16648628; IEA from KEGG; 2 more
- Epgn (epithelial mitogen): ISO PMID:15982853
- Erbb2 (erb-b2 receptor tyrosine kinase 2): IEA from KEGG; ISO from PID; ISO PMID:15982853
- Erbb3 (erb-b2 receptor tyrosine kinase 3): IMP PMID:14711829; IMP PMID:15007074; IEA from KEGG; 3 more
- Erbb4 (erb-b2 receptor tyrosine kinase 4): IEA from KEGG; ISO PMID:18519747
- Ereg (epiregulin): IEA from KEGG; ISO from PID; ISO PMID:15982853
- Gper1 (G protein-coupled estrogen receptor 1): IMP PMID:20445128
- Grb2 (growth factor receptor bound protein 2): IEA from KEGG; ISO from PID; ISO PMID:16829981
- Hbegf (heparin-binding EGF-like growth factor): IMP PMID:15486316; IEA from KEGG; ISO from PID; 1 more
- Nrg1 (neuregulin 1): IEA from KEGG; ISO PMID:18519747
- Nrg2 (neuregulin 2): IDA PMID:9348101; IEA from KEGG; ISO from PID; 1 more
- Nrg3 (neuregulin 3): IEA from KEGG; ISO from PID; ISO PMID:18519747
- Nrg4 (neuregulin 4): IEA from KEGG; ISO from PID; ISO PMID:18519747
- Pdk1 (pyruvate dehydrogenase kinase 1): IMP PMID:15007074
- Pik3r1 (phosphoinositide-3-kinase regulatory subunit 1): IEA from KEGG; ISO from PID; ISO PMID:16829981
- Prkcz (protein kinase C, zeta): IMP PMID:15007074
- Ptprj (protein tyrosine phosphatase, receptor type, J): ISO PMID:16829981
- Shc1 (SHC adaptor protein 1): IEA from KEGG; ISO PMID:16829981
- Sos1 (SOS Ras/Rac guanine nucleotide exchange factor 1): IEP PMID:8577724; IEA from KEGG; ISO from PID; 1 more
- Sos2 (SOS Ras/Rho guanine nucleotide exchange factor 2): IEA from KEGG; ISO PMID:16829981
- Src (SRC proto-oncogene, non-receptor tyrosine kinase): IEP PMID:15856020; IEA from KEGG; ISO from PID
- Tgfa (transforming growth factor alpha): IEA from KEGG; ISO from PID; ISO PMID:15982853

Genes annotated directly: IEA from KEGG (50):
Cblb, Map2k2, Camk2b, Pak2, Gsk3b, Elk1, Stat5a, Prkca, Rps6kb1, Mapk10, Pak4, Map2k4, Jun, Ptk2, Pak3, Shc3, Akt3, Eif4ebp1, Akt2, Pik3r5, Cdkn1a, Camk2g, Braf, Map2k7, Camk2a,
Cblc, Bad, Rps6kb2, Stat5b, Prkcg, Abl1, Crk, Mapk9, Raf1, Myc, Mtor, Map2k1, Pak5, Abl2, Kras, Prkcb, Pak6, Crkl, Mapk8, Plcg2, Cdkn1b, Shc2, Shc4, Akt1, Camk2d

Genes annotated directly: IEA from KEGG; ISO from PID (14):
Pik3cd, Mapk1, Mapk3, Plcg1, Pik3r3, Pik3r2, Pik3ca, Nck2, Pak1, Nras, Nck1, Hras, Gab1, Pik3cb

Genes annotated directly: ISO from PID (13):
- Gnai1 (G protein subunit alpha i1)
- Gnai3 (G protein subunit alpha i3)
- Gsn (gelsolin)
- Hsp90aa1 (heat shock protein 90 alpha family class A member 1)
- Pip5k1c (phosphatidylinositol-4-phosphate 5-kinase type 1 gamma)
- Ptpn1 (protein tyrosine phosphatase, non-receptor type 1)
- Ptpn11 (protein tyrosine phosphatase, non-receptor type 11)
- Ptpn6 (protein tyrosine phosphatase, non-receptor type 6)
- Rasa1 (RAS p21 protein activator 1)
- Stat1 (signal transducer and activator of transcription 1)
- Stat3 (signal transducer and activator of transcription 3)
- Tln1 (talin 1)
- Wasl (WASP like actin nucleation promoting factor)
